Organism: Homo sapiens
Source: miEAA, miRPathDB GO Biological process mature

microRNAs (3):
- hsa-miR-1180-3p
- hsa-miR-9-3p
- hsa-miR-9-5p

microRNA set: tooth mineralization
